GO term: fructose 1,6-bisphosphate metabolic process
Species: Dictyostelium discoideum
Database: Gene Ontology annotations
Description: The chemical reactions and pathways involving fructose 1,6-bisphosphate, also known as FBP. The D enantiomer is a metabolic intermediate in glycolysis and gluconeogenesis.
Identifier: GO:0030388
Synonyms: fructose 1,6-bisphosphate metabolism
Parent terms: is a organophosphate metabolic process; is a carbohydrate derivative metabolic process
Aspect: biological process
Evidence codes: IBA biological aspect of ancestor

Genes annotated directly (2):
- pfkA (hypothetical protein): involved in, IBA
- fba (fructose 1,6-bisphosphate aldolase): involved in, IBA
